Organism: Rattus norvegicus
Source: Gene Ontology annotations
Aspect: cellular component
Evidence codes: IBA biological aspect of ancestor; IEA electronic annotation; ISO sequence orthology; ISS sequence or structural similarity

Genes annotated directly (5):
- Tubg1 (tubulin, gamma 1): located in, ISS; IEA; ISO
- Tubgcp3 (tubulin gamma complex component 3): located in, ISO
- Klhl21 (kelch-like family member 21): located in, ISS; IEA; ISO
- Cul3 (cullin 3): located in, IEA; ISO
- Klhl22 (kelch-like family member 22): is active in, IBA | located in, ISS; ISO

GO term: polar microtubule
Any of the spindle microtubules that come from each pole and overlap at the spindle midzone. This interdigitating structure consisting of antiparallel microtubules is responsible for pushing the poles of the spindle apart.
Identifier: GO:0005827
Synonyms: pole-to-pole microtubule
Parent terms: is a spindle microtubule; part of spindle pole
